# PMC3248194__F3

Organism: Homo sapiens
Source: Harmonizome dataset PFOCR Pathway Figure Associations 2024
Set type: pathway
Association: protein-pathway associations extracted from figures in published literature
Measurement: association by literature curation

RIP Kinase-Mediated Necrosis as an Alternative Mechanism of Photoreceptor Death (Pathway Figure Optical Character Recognition, )

Genes (8):
- CYLD (CYLD lysine 63 deubiquitinase)
- FADD (Fas associated via death domain)
- FAS (Fas cell surface death receptor)
- GLUL (glutamate-ammonia ligase)
- PYGL (glycogen phosphorylase L)
- TAB2 (TGF-beta activated kinase 1 (MAP3K7) binding protein 2)
- TAB3 (TGF-beta activated kinase 1 (MAP3K7) binding protein 3)
- TRAF2 (TNF receptor associated factor 2)

Study: PMC3248194
Link: https://pfocr.wikipathways.org/figures/PMC3248194__F3.html
